PRO1 (Saccharomyces cerevisiae): relations recorded in curated interaction databases

PRO1 interacts with CCT4 (IntAct) [PMID 16429126]; CCT8 (IntAct) [PMID 16429126]; CDC123 (IntAct) [PMID 16429126]; CPA1 (IntAct) [PMID 16429126]; CPA2 (IntAct) [PMID 16429126]; DNA2 (IntAct/BioGRID) [PMID 16554755]; FAS1 (IntAct) [PMID 16429126]; HAT1 (IntAct) [PMID 16429126]; IST1 (IntAct/BioGRID) [PMID 11805826, 16429126]; MDN1 (IntAct) [PMID 16429126]; MRPL22 (IntAct/BioGRID) [PMID 16429126]; PSD2 (IntAct) [PMID 16429126]; RAD51 (IntAct) [PMID 16429126]; RPL10 (IntAct) [PMID 16429126]; RPL18A (IntAct) [PMID 16429126]; RPL35A (IntAct) [PMID 16429126]; RPL36A (IntAct) [PMID 16429126]; RPL38 (IntAct) [PMID 16429126]; RRP9 (IntAct/BioGRID) [PMID 11805837]; TOP2 (IntAct) [PMID 16429126]; USO1 (IntAct) [PMID 16429126].